# regulation of mitochondrial mRNA stability

Organism: Bos taurus
Source: Gene Ontology annotations
Aspect: biological process
Evidence codes: IBA biological aspect of ancestor; IEA electronic annotation; ISS sequence or structural similarity

Any process that modulates the propensity of mitochondrial mRNA molecules to degradation. Includes processes that both stabilize and destabilize mitochondrial mRNAs.

Genes annotated directly (7):
- FASTKD4 (FASTK mitochondrial RNA regulator 4): involved in, IEA; ISS; IBA
- FASTKD2 (FAST kinase domains 2): involved in, IEA; IBA
- FASTK (Fas activated serine/threonine kinase): involved in, IEA; IBA
- FASTKD3 (FAST kinase domains 3): involved in, IEA; ISS; IBA
- PDE12 (phosphodiesterase 12): involved in, IEA
- FASTKD5 (FAST kinase domains 5): involved in, IEA; IBA
- FASTKD1 (FAST kinase domains 1): involved in, IEA

Identifier: GO:0044528
Parent terms: is a regulation of mRNA stability
